microRNA set: isoprenoid biosynthetic process (GO:0008299)
Species: Mus musculus
Database: miEAA, GO Annotations indirect mature

microRNAs (24):
mmu-miR-1194, mmu-miR-122-5p, mmu-miR-124-3p, mmu-miR-136-5p, mmu-miR-1927, mmu-miR-24-3p, mmu-miR-290a-5p, mmu-miR-292a-5p, mmu-miR-3068-5p, mmu-miR-3077-3p, mmu-miR-3089-5p, mmu-miR-3106-5p, mmu-miR-339-3p, mmu-miR-3471, mmu-miR-3473c, mmu-miR-3475-3p, mmu-miR-380-3p, mmu-miR-3961, mmu-miR-493-3p, mmu-miR-5114, mmu-miR-5133, mmu-miR-546, mmu-miR-883a-3p, mmu-miR-883b-3p
